# glutamate formimidoyltransferase activity

Organism: Xenopus tropicalis
Source: Gene Ontology annotations
Aspect: molecular function
Evidence codes: IBA biological aspect of ancestor; IEA electronic annotation

Catalysis of the reaction: 5-formimidoyltetrahydrofolate + L-glutamate = tetrahydrofolate + N-formimidoyl-L-glutamate.

Genes annotated directly (1):
- ftcd (formimidoyltransferase cyclodeaminase): enables, IEA; IBA

Identifier: GO:0030409
Synonyms: glutamate formiminotransferase activity
Parent terms: is a hydroxymethyl-, formyl- and related transferase activity
